# copper ion transmembrane transport

Organism: Sus scrofa
Source: Gene Ontology annotations
Aspect: biological process
Evidence codes: IBA biological aspect of ancestor; IEA electronic annotation

The directed movement of copper cation across a membrane.

Genes annotated directly (4):
- ATP7B (ATPase copper transporting beta): involved in, IEA
- SLC31A1 (solute carrier family 31 member 1): involved in, IEA; IBA
- SLC31A2 (solute carrier family 31 member 2): involved in, IEA
- SLC39A11 (solute carrier family 39 member 11): involved in, IEA

Further genes annotated to more specific terms (1):
- ATP7A (ATPase copper transporting alpha)

Identifier: GO:0035434
Synonyms: copper cation transmembrane transport; copper ion membrane transport
Parent terms: is a copper ion transport; is a monoatomic cation transmembrane transport
Child terms with annotated genes: plasma membrane copper ion transport (1); copper ion export (1)
